Disease: Elevated alpha-fetoprotein
Species: Homo sapiens
Database: DisGeNET, all sources
UMLS: C0235971
Class: Finding

Score 0.1 to 0.3 (14):
ATM, CTNNB1, FAH, FLI1, MET, PEX6, SLC25A13, MAD2L2, SETX, PIK3R5, PIGN, SLC52A2, C11orf65, RNF168
